Organism: Caenorhabditis elegans
Source: Alliance of Genome Resources curated wild-type expression

Genes expressed here (2):
- cho-1 (High-affinity choline transporter 1): (Nematoda Life Stage, in situ reporter) PMID:26705699
- unc-17 (Vesicular acetylcholine transporter unc-17): (Nematoda Life Stage, in situ reporter) PMID:26705699; (Nematoda Life Stage, in situ reporter) PMID:11747813

Structure: PCCL
Sensory neuron of postcloacal sensilla in male
Identifier: WBbt:0004404
Parent terms: is a PCC; part of cloacal ganglion; part of postcloacal sensillum left
